adult-onset type II citrullinemia
Saccharomyces cerevisiae S288C, Alliance of Genome Resources disease annotations

A citrullinemia characterized by the sudden onset of various neuropsychologic symptoms such as disorientation, abnormal behavior, convulsions, and coma due to hyperammonemia that has material basis in homozygous or compound heterozygous mutation in the SLC25A13 gene on chromosome 7q21.

Identifier: DOID:0070342
Synonyms: AACD; Adult-Onset Citrullinemia Type 2; CDAA; citrin deficiency, adolescent- or adult-onset; CTLN2; Late-Onset Citrullinemia
Parent terms: is a Citrullinemia Type 2
Evidence codes: IEA electronic annotation

Associated genes (1):
- AGC1 (citrin): implicated via orthology, IEA based on SLC25A13 (Hsa)
